# vascular system

Organism: Homo sapiens
Source: Harmonizome dataset TISSUES Text-mining Tissue Protein Expression Evidence Scores
Set type: tissue
Association: protein-tissue associations from automated text-mining of biomedical literature
Measurement: association by text-mining

The vessels of the body, especially the blood vessels. (BRENDA Tissue and Enzyme Source Ontology, BTO_0001085)

Genes (1647):
NOS3, ACE, VEGFA, ICAM1, VCAM1, VWF, ALB, PLAT, KNG1, EDN1, HBA1, HBA2, SELE, CRP, REN, INS, FGF2, TNF, APOE, F3, SELP, CD34, FN1, SOD2, F8,
KDR, AKT1, FLT1, PLG, MMP9, CDH5, MMP2, NPPA, THBD, TGFB1, EDNRA, APOB, CCL2, SERPINC1, IL6, IL1B, NPR1, GUCY2C, ANGPT1, SERPINE1, TAC1, DECR1, F2, CAT, CALCA,
CASP3, HIF1A, PGF, PDGFB, AAAS, ITGA2B, ANGPT2, VEGFC, PTGS2, ESAM, MPO, LDLR, PCNA, COL18A1, TNNT2, HMOX1, LPA, TIMP1, THBS1, APOA1, ADM, FGF1, CXCL8, CAV1, NPY,
NOTCH1, DNAH8, SELL, CD68, COG2, PTGIR, OLR1, TNNI3, IGF1, JUN, DNTT, ALPL, ALPG, ALPP, CD44, PPARG, F5, SEBOX, ATR, PLAU, ITGAM, SRC, CXCL12, CLDN5, LYVE1,
TFPI, ITGA4, OCLN, MTHFR, PROM1, SCARB1, NOX4, TP53, LPL, F2R, AGTR1, MB, BAX, ELN, TIMP2, MCAM, PDE5A, MYLK, MBTPS1, CD36, CYBA, GLB1, RAC1, GCG, MMP1,
RAC3, SPP1, NOS2, GJA1, PROS1, CCN2, NRP1, CD4, PLA2G1B, AVP, PF4, CSN3, ENG, MAPK3, FLT4, GPX1, TYMP, TIE1, F7, SCARB2, EDN3, CALM1, TLR4, CALM2, CALM3,
IL1A, ESR1, LDB3, ANXA5, TSPO, ANG, LEP, TAGLN, NOTCH4, TJP1, NPS, GOT2, DLL4, NOX1, SMUG1, GPX4, PDGFRB, FTH1, GPX5, PDPN, VIP, FTL, CD79A, STAT3, NPPC,
UTS2, SST, PTH, GOT1, PPP1R12A, TBXA2R, TF, PON1, NPPB, MLX, FBN1, AGT, AGER, HMGCR, PCLAF, PIK3C2A, MTOR, NOTCH3, FOS, BMPR2, SELPLG, MYH11, HSPA4, MGAM, PROCR,
PPBP, AOC3, EFNB2, MMP3, TNC, NFKBIA, LOX, TH, CD40LG, ITGAL, EGFR, SERPINF2, ADAMTS13, ELANE, PROX1, GJA4, MGP, SOD3, PTGIS, MMP14, GFAP, CETP, NT5E, ABCA1, ACVRL1,
EDA, CADM1, PTGS1, AFP, SMAD2, CBS, SLC2A1, CALD1, TBXAS1, MME, CMA1, ETV3, SLC25A16, VASP, PPARA, CCND1, AKR1B1, IL10, C5AR1, EDNRB, PXN, ECE1, TNFRSF11B, VEGFB, ITGB3,
JAK2, AQP1, AQP4, ADCY2, MAPK14, MAPK8, MYOCD, FGFR1, VCL, POMC, NES, SDC2, EGR1, CST3, EPHB4, KCNMA1, HPSE, ITGA2, PDGFA, AOC2, NGF, TRPC1, GJA5, ICAM2, PTGDS,
CYP2J2, KLF2, DCN, F12, ABCB1, MMD, TBX1, APOH, NR3C2, MADCAM1, HSPD1, LYZ, F9, ITGB2, CXCL10, CSF2, ENO2, PGRMC1, HMGB1, ACTG1, CALCRL, NOS1, SMAD3, CD40, ACHE,
GAPDH, CCR2, MAEA, VCAN, APOC3, JAG1, RETN, BGN, PLA2G7, TNFRSF1A, ACTB, SIRT1, TAP1, RNASEH2A, PARP1, MET, BMP2, ACE2, TIMP3, PAPPA, PRTN3, S1PR1, THY1, CXCR2, EPHX2,
PTPN11, AHSG, COX5A, HBEGF, CD59, DPP4, ADO, ETS1, CSN1S1, TRPC6, P2RY2, CX3CR1, PSMC6, HSP90AA1, MMP7, HGF, F10, SMTN, AMH, CASP8, CDC42, ADRA1D, CXCL1, SMPD1, TLR2,
MMP13, TGFBR1, APLNR, IL2, BCL2L1, TNFRSF1B, PDGFC, FASLG, APOA2, FGD1, TGFBR2, CD55, CX3CL1, SRF, GCH1, ANXA2, ARHGEF12, HP, RBFOX3, TXN, CA8, KCNJ13, ACP3, CTSS, INSR,
CDKN1A, BMP4, HPR, KCNJ8, ERBB2, THBS2, RICTOR, ADRA1B, COL1A2, NPR3, LAMB2, F2RL1, HRAS, ADRA1A, TACR1, DBH, BDNF, CCL5, BCHE, ESR2, PTEN, CCM2, TRPV1, TFRC, CASP9,
KCNA5, LIPG, CCL3, MIF, PPIG, EIF2AK3, MMP12, CCR5, EPO, CS, DLL1, BCL2, UBAP1, NID1, BDKRB1, TRIM37, ROCK2, GGT1, CDK2, PPP1R14A, LCAT, HEY2, ADRB1, FBXL20, NF1,
ESM1, SERPIND1, TGFB2, WT1, RPS6KB1, S100A9, TRPC4, EDN2, ADA, EPOR, KRIT1, HLA-B, NFE2L2, PLN, ROCK1, SPARC, KLK1, IRS1, PRRC2A, CDH1, DUOX1, IL1RN, MAP2, CTSD, CXCR3,
SYP, CREB1, TRPV4, DUOX2, ITGAV, STAT1, CCN1, GSTA4, HEY1, HLA-C, BGLAP, ROBO4, GSTA1, VEGFD, MYLK3, NRP2, RAMP2, GAL, S100B, CD163, P2RX1, IGFBP3, ZHX2, CCL21, NAMPT,
GUSB, GPANK1, RAMP1, GSTA2, GSTA3, GHRL, BSG, DNM2, TGFB3, CDH2, RGS5, EPHA2, CXCL16, VASH1, SERPINB1, F11R, CCL13, COL3A1, CABIN1, PRB3, CPB1, BIRC5, IGF1R, ANPEP, DDAH1,
AIF1, KLKB1, CDK4, APP, ABCC6, PDGFRA, CPB2, RTN4R, ABCG1, BDKRB2, CDKN2A, ALOX5, CXCL9, CTTN, DDAH2, ACKR5, ADRB2, SCX, CHGA, TRPC3, CA2, PDZK1IP1, ADORA1, CTSB, LGALS3,
TPM1, ABCC8, GJB6, COL4A3, CTH, NFAT5, RUNX2, GAS6, PTPN3, FGFR2, EGFL7, FGF23, PRKG1, IL18, PITX1, IFNA1, TTR, CXCR4, ROCK1P1, SAA1, NPHS1, ABCG2, SLC8A1, RARA, SDC1,
ID1, ILK, CNR1, SPHK1, PTPN12, PTPRD, MSN, CR1, DNM1, IL4, ITGB1, PTGES, SDC4, PDE4A, LTF, GATA2, ITGA5, RAC2, GRP, PNMA2, ANGPTL4, FOXC2, ATIC, GPIHBP1, KL,
PTHLH, S100A4, TARBP2, ACTA2, GP6, PGR, PTCH1, NR3C1, FTCD, LCN2, CYP20A1, SMAD7, S1PR3, EFS, ANTXR1, LEPR, ADAM17, FOXO1, CTSC, ST8SIA2, COMT, PLA2G4A, SOX18, MBP, HAS1,
NCAM1, CXCR1, UBR5, S1PR2, EFNA1, HAND2, CARD17P, B2M, FBLN5, JAM3, RELA, CYP11B2, PTAFR, NTS, CYGB, PIGF, XDH, SERPINA4, APOA5, GNRH1, CHAT, TERF2, MAPT, CLEC4M, PDYN,
TIMP4, NDP, C3, CTSG, PDCD10, CD63, MPIG6B, CA9, ADCYAP1, HK1, CRH, CD248, HMOX2, CD46, GLA, UTS2R, CDKN1B, TYRO3, LGALS1, TRPM4, PTGER4, G6PD, KMT2A, FUT4, MYD88,
TNFSF10, CXCL5, SEMA3A, CA4, DMD, PYGL, CD47, ANXA7, GJC1, FUT2, GSR, STAB1, ADAMTS1, MEOX2, ERAS, GAST, GDF2, PTP4A1, RYR1, AR, CLDN1, CCK, PYGB, HRH1, MKI67,
PTN, EZR, MYL12A, ICAM3, CASR, FBL, CLDN7, MYH6, PYGM, UCN, ITGB4, BMP7, REL, SDHD, GDNF, GLUL, HLA-DOB, CTNND1, ANXA1, IGFBP1, LBR, NDUFB9, PCDH8, CDH13, TJP2,
ENPP1, KCNJ11, CNN1, P4HB, RBPJ, ENPEP, RRBP1, AMOT, FBLL1, SMAD4, PDE9A, NOX5, PPY, GATA4, YME1L1, PER1, MMP8, LAP3, AMD1, CXCL2, MDK, STAB2, SHH, TAT, DES,
TACR2, LRP5, PROC, SCARF1, NGFR, SMPD2, CD58, KCNN4, IL32, FLNA, CA1, NR1I2, SP1, AXL, BEND3, IGLV2-14, TMSB4X, ATP6AP2, CFH, IRX2-DT, CAV2, KLF4, HTR3A, AZU1, METAP2,
MRC1, AMY2A, PLA2G2A, ATP12A, PIDD1, GP1BA, PLXND1, ATP4A, STIM1, HBB, NCOA1, PTPA, IRF6, AHR, TRPC7, DCX, GSK3B, LTA, FABP4, AIFM1, EFEMP2, PLCG1, PIGA, KRAS, HDAC9,
ALOX5AP, HAND1, EPAS1, SCAI, PRL, PYY, CNMD, LIPC, FZD4, TERT, AQP5, CLEC1B, ADORA2A, COL1A1, CP, SERPING1, GPER1, CCR1, CPN1, RAMP3, STK10, PLA2G10, SERPINH1, EHMT1, ENTPD1,
ALDH2, CAST, LARS1, MAP2K1, S100A8, BECN1, FBN2, RNASE1, RUNX1, PLTP, RBMS1, SHBG, GSN, IGFBP7, ITPKC, ATP1A1, CD151, PAK1, HMGA2, HBD, PROK1, GRK2, CD209, GRB2, RPIA,
CYP2C9, RDH11, VHL, NRAS, PCSK9, PPARD, CYP2C19, TGM2, MYSM1, STX2, USF1, LGALS7, CCR7, ABO, SOCS3, IGHV3-30, EMILIN1, CYP2B6, NFATC3, RASA1, MNX1, FABP3, ACOT7, CXCL11, IGLV2-8,
ELP1, KLF5, PER2, RET, UNC5B, TNFRSF12A, PTK2B, TLR3, GIPC1, LGALS13, UCP2, HSPA1A, LALBA, PTPRE, DSE, TRPC5, BCO1, GLS2, PTPRC, HTR1A, KAT5, PDE3A, ATP2A2, BLVRA, IL17A,
COL4A1, IFNB1, SERPINA5, FURIN, OR4F29, EGLN3, ITGB8, MMP25, PFKM, TGM4, ITLN1, CYP1A1, PTK2, CCNA2, CLCN3, CNOT2, ITGA6, SYK, SERPINE2, TRPM7, FCGRT, IKBKB, MCM8, HIF3A, KCNA2,
FBLN1, RARRES2, CD86, CALR, HRG, CAV3, ACKR1, ORAI1, MAPK7, GDF15, FBLN2, PRF1, MPV17, RTN4, MAPK1, IGF2, MMP10, CD9, IL33, COL4A2, GZMM, NPHS2, KCNJ2, PON2, IAPP,
MIR21, CYSLTR2, HAS2, MON1A, PPIA, HECA, PDHX, THPO, CEACAM1, LMNA, LDHA, TXNL4B, FOXP3, GAP43, PIK3CG, FYN, SCN2A, HLA-A, NTN1, GNAQ, RDX, MAOA, NR1H4, HRH2, UBA52,
GNB3, FLT3, LCK, MEF2A, TAL1, MIB1, HABP2, RAPGEF3, MFGE8, PDGFD, VDR, CCR3, CSRP2, PI3, GATA6, STK11, NOG, KRT7, HLA-E, CSN2, LARGE1, PTH1R, HLA-G, JUP, OSM,
NCBP1, SDHB, CCL4, C1QBP, ARHGAP35, ODC1, PATE1, SDHC, BCL2L11, FGF7, IVL, LATS2, CTNNB1, KLK3, IL2RA, DAG1, NANP, SLC6A4, IGFBP2, PRDX5, TFPI2, NLRP12, FOLH1, RB1, ABCC4,
ELAVL1, B3GAT1, MAP3K5, GIT1, S100A12, PRCP, AGTR2, FUT7, POU2F3, H3-3B, H3-3A, MYH9, GREM2, VLDLR, IRF1, KRT19, DDIT3, ITPR1, H3-7, PNP, MMRN1, TNXB, IL1R1, CSK, AQP3,
ITPR3, MMUT, SIRPA, TXNIP, ADM2, PPT1, ITGB6, MSX2, MAP2K3, FGF4, HSH2D, SERPINA12, CLEC4G, TNXA, PKN1, ROBO1, SRY, XIAP, NAA10, FOXF1, TES, CFD, MYEF2, GGT2P, ABCC1,
OR10K2, OR10T2, ETV2, MAOB, ITGB7, IFT122, FKBP1A, NPTXR, RGS2, CHRNA4, NFKBIB, TNS1, IDO1, FST, CYP2E1, MAP4, CYBB, ALK, SLC7A5, CTSA, MAPK11, PTPN1, SPTA1, STX1A, LRP2,
PLGLB1, NOTCH2, ATF4, CD38, CREG1, P2RY6, CDIPT, GLP1R, MEF2C, MAPK9, AIRE, LTBP1, POP4, P2RX4, KLF6, FOXP2, ASS1, HBE1, CD80, IGFBP5, SCO2, ADIPOR1, PTCRA, CCL7, PANX1,
ANGPTL1, APCS, PKD1, KCNJ10, ATP2B1, MARK3, ARHGEF1, ID3, ECE2, ADAM10, ARF3, ACAN, RYR2, EXT1, SLC2A10, HTR1B, VIPR1, PGC, HSD11B2, SLC6A1, EFNB1, BMX, EMCN, SOX9, TACR3,
HTR1F, KLF10, PER3, CLDN3, ISL1, NR2F2, SELENBP1, SEMA3F, EIF4EBP1, NOTCH2NLA, LRSAM1, FLNB, CFP, ERG, GCLC, OXTR, UST, CCL20, ARRB1, MLANA, COL14A1, CSF1R, CCL19, ADGRL4, KCNMB1,
LMO2, RYR3, LAMA4, ABCC3, TG, SAR1A, ENPP2, CTNNBIP1, KRT18, SLC16A7, GET4, PNOC, CEACAM8, ARL6IP5, HDC, EGLN2, VEZF1, TRAF6, SREBF2, KITLG, SLC6A7, CSH1, OGT, CYP1B1, GSTM1,
ARG1, CYP7A1, TPH1, UTRN, GZMB, BMPER, FCGR2A, CPA6, PTPRJ, HLA-DMA, CSH2, CLEC3A, SORL1, RHOB, DKK1, HSF1, BIRC2, HLA-DRB1, IL3, MDM2, KCNN3, ZNF135, PNMT, PKM, MTR,
CTSL, ADD1, IGLL5, ATP11A, ITGA1, BMPR1A, MFAP2, OR10A4, NDST1, SLC18A3, MX1, GBP1, LIPA, NCBP3, SLC22A8, BCAM, JAK1, ATF3, NKX2-5, FOXO4, RNH1, SORT1, TNFSF15, CYP3A4, ADAM12,
NLE1, ALCAM, CSF3, PDE4D, MARCKS, P2RX7, CD19, ADAM15, SGCD, NOCT, RAP2B, CLEC10A, CRCP, RAB1B, SEMA3E, KRT75, ATP5PF, MICA, BBS2, PRKD1, CTF1, KRT8, GHSR, ADGRA2, PFN1,
LMBRD1, CDKN2B, C4A, LUM, GIP, HVCN1, SERPINB2, AMOTL1, HTRA2, RIPK4, BET1, XBP1, TSKU, DUSP1, TBX18, MECOM, CALCB, MIR145, UNK, MYL6, GPR4, GFER, SERPINA1, CD69, PLPP3,
ATF6, FAT1, ARPP21, CLU, IFNG, ACADS, WNT2, JAM2, ZNF699, IL13, COL8A2, CXCL3, EPHB2, CLEC2B, OR10K1, SOAT1, CSAD, KCNQ5, MYL2, AGGF1, IGFBP4, PURB, ADAMTS7, SP7, LBP,
RBP1, PDE3B, GNA11, CEL, SREBF1, NUCLEOLIN, APLN, GPC1, LAMA5, KIF6, SLC35B2, CXCL13, DHX9, SCPEP1, FUT3, SPRY1, GRHL1, CRYAB, TLR9, HK2, DICER1, AAMP, FPR2, ENTPD5, IBSP,
CAMK2G, IQGAP1, LAMP1, GLI1, ANO1, CTSK, THBS4, SEMA4D, IRAK1, ADIPOR2, CRHR2, AKT2, DLK1, FOSB, WNT1, GNA15, VCP, ENTPD2, RPS6, KRT1, HDX, MIR17, COL8A1, SAA2, HSD11B1,
NRG1, MON2, APOC1, MRS2, IRF3, CXCL6, CIB1, SAG, FES, CXCR6, KLK15, NGB, HAS3, CCL11, MUC1, FUS, WIPF2, HPX, TEAD4, TCF21, RFC2, ANGPTL3, PTPRB, SMAD5, MYH10,
P2RX2, CCNB1, GAN, CRYZ, SPHK2, ADK, MESP1, PLVAP, DNASE1, PDSS1, FSCN1, ADGRG6, ERN1, HDGF, SDHAF2, RHOJ, GOLPH3, PLXNB1, HOXD3, TSPAN12, SH2B3, ATF2, LOXL1, IFI30, TSC2,
PTS, PLCL1, PRNP, ATM, KCNK9, EPHA4, MIR210, PEG10, TYK2, LTB4R, TP53INP1, PLA2G6, SLC9A1, SLC1A2, HADHA, SERPINB6, TNFSF11, CA5B, NDUFS7, RCAN1, GLRX, HADHB, TXNL1, RALA, CHRFAM7A,
UCP1, NR1H3, VASH2, IL6R, MED13L, SLC6A11, PKD1P6, C1S, NCR3, ERVW-1, SLC16A3, HSPG2, IDH1, SLC12A3, RAP1A, MMP19, PEPD, FGF10, METAP1, STC1, AVPR2, FAAH, CCL17, TAF8, CLCA2,
C1QTNF5, AQP2, IRS2, NQO1, SUCLG2, CTLA4, NTSR1, TRH, SCG2, HTN3, BMP10, XRCC6, ANK1, S100A10, STAT6, FSCN2, SERP1, CAPN2, CCN4, ACO2, APOC2, GLYCAM1, ADRB3, RHOA, VAV2,
PON3, BRD4, IGLV3-10, KCNAB2, MGAT4C, MFN2, CALB2, AQP7, FTSJ1, SLC1A5, HSPA5, DAND5, HSPA12B, NALF2, SRI, MSR1, COLQ, PLAUR, CDSN, ST3GAL4, SP6, SRPX2, KCNA4, GSTM2, SULT2A1,
ADORA2B, HSD3B1, APOLD1, TUBA1A, CD5, SLC2A2, RRM1, ARHGDIA, FBXO17, DNMT1, NFATC1, AMELY, IARS1, GPR55, HSPA8, NTN4, TFAM, STX8, HNRNPK, CRK, FOSL1, OPRM1, CD6, TP63, LRPAP1,
HSP90B1, SOX17, SLC7A11, OR10R2, CTRL, SYNPO, WAPL, CD1C, BAD, SORD, MARCHF7, GML, ANGPT4, PRSS21, CACNA1G, ACTA1, NANOG, PHF12, HTR1D, NME2, CLEC14A, TIAM1, TNFSF13B, RAPGEF1, CKLF,
ADAMTS4, LAX1, AMELX, MYDGF, ADAM8, ATP2C1, HGS, ZMPSTE24, PLD2, HPGD, PDXP, ZYX, SLCO1C1, ARNT, CXADR, NTF3, TNFRSF25, SLCO2A1, MTO1, GLS, ADGRB1, PTGFR, DHFR, SLC50A1, GRN,
PDXK, CACNA1H, COL2A1, GSTP1, PRDX1, ZNF580, CLCA4, LTBP2, CCN3, KRT15, SHB, SERPINF1, CFTR, CAMP, FPR1, EPHA1, IFNA2, LIG3, CD93, CASQ2, SLC22A6, RCHY1, JMJD6, COMP, APOD,
AGTRAP, MIXL1, ERBB4, CD83, RBP4, BIRC3, KRT14, LGALS2, FSCN3, PRDX2, KCNAB1, EPHA7, DSP, FGL2, MPST, BPI, POR, LY96, MIR221, TNFAIP3, GC, CILK1, ENO1, ANGPTL6, SFTPC,
BEST3, S100A13, KCNJ12, KCNQ1, CD276, HPGDS, CSF1, EEF1A1, DNMT3B, DCPS, CRHR1, F13A1, CAND2, PTGDR, PSMA7, LRP6, EPC2, CUL5, ITM2B, HTRA1, SLC38A4, NAB2
